Organism: Mus musculus
Source: singleCellBase
Tissue: Peritoneum

Markers, PMID 30561324 (2):
Cd19, Cd5

Markers, PMID 30561324 (2):
- Itgam (integrin alpha M)
- Cd19 (CD19 antigen)

Markers, PMID 30561324 (1):
Cd19

Cell type: B cells, Peritoneum
Subtypes: B1a B cells; B1b B cells; B2 B cells
Papers: Murine HSCs contribute actively to native hematopoiesis but with reduced differentiation capacity upon aging
